# PMC9176118-JHA2-3-184-s001.docx-0-JAK1 JAK1

Organism: Homo sapiens
Source: Enrichr library Rummagene kinases
Set type: gene sets mined from supplementary tables of open-access papers
Resource: https://rummagene.com/

Genes (14):
JAK2 JAK3 KAT6A KCNA4 KCNK13 KDM6A KDR KIT KLHDC8B KLHL6 KMT2A KMT2C KRAS LRRC4

Study: PMC9176118
